EMP2
Homo sapiens, miEAA, miRTarBase mature

microRNAs (83):
- hsa-miR-5004-3p
- hsa-miR-153-5p
- hsa-miR-6131
- hsa-miR-6847-3p
- hsa-miR-186-3p
- hsa-miR-383-3p
- hsa-miR-4635
- hsa-miR-502-3p
- hsa-miR-8070
- hsa-miR-4434
- hsa-miR-4284
- hsa-miR-214-5p
- hsa-miR-4755-3p
- hsa-miR-5693
- hsa-miR-4753-3p
- hsa-miR-4435
- hsa-miR-1290
- hsa-miR-4701-5p
- hsa-miR-3187-3p
- hsa-miR-548f-5p
- hsa-miR-5703
- hsa-miR-548aw
- hsa-miR-548c-3p
- hsa-miR-3119
- hsa-miR-640
- hsa-miR-6514-3p
- hsa-miR-125a-3p
- hsa-miR-4790-3p
- hsa-miR-4516
- hsa-miR-548x-5p
- hsa-miR-7158-3p
- hsa-miR-6747-3p
- hsa-miR-1250-3p
- hsa-miR-24-3p
- hsa-miR-130b-5p
- hsa-miR-6873-3p
- hsa-miR-548ae-3p
- hsa-miR-4768-5p
- hsa-miR-7850-5p
- hsa-miR-548s
- hsa-miR-8071
- hsa-miR-6817-3p
- hsa-miR-4680-5p
- hsa-miR-7110-3p
- hsa-miR-4533
- hsa-miR-378a-5p
- hsa-miR-548aj-3p
- hsa-miR-548aq-3p
- hsa-miR-4531
- hsa-miR-764
- hsa-miR-767-5p
- hsa-miR-548j-3p
- hsa-miR-876-5p
- hsa-miR-3165
- hsa-miR-548aj-5p
- hsa-miR-4802-3p
- hsa-miR-588
- hsa-miR-7977
- hsa-miR-3675-3p
- hsa-miR-6880-5p
- hsa-miR-548ah-3p
- hsa-miR-3167
- hsa-miR-3663-5p
- hsa-miR-651-3p
- hsa-miR-129-5p
- hsa-miR-6771-3p
- hsa-miR-6759-3p
- hsa-miR-3934-5p
- hsa-miR-4684-5p
- hsa-miR-1468-3p
- hsa-miR-6079
- hsa-miR-6790-3p
- hsa-miR-501-3p
- hsa-miR-6833-3p
- hsa-miR-548x-3p
- hsa-miR-6821-3p
- hsa-miR-548am-3p
- hsa-miR-548g-5p
- hsa-miR-203b-3p
- hsa-miR-150-5p
- hsa-miR-3202
- hsa-miR-3149
- hsa-miR-6811-3p
